Transcription factor: ZNF141 (zinc finger protein 141)
Species: Homo sapiens
Database: ChEA3 tissue library, brain
Content: genes co-expressed with the factor in samples of this tissue

Co-expressed genes (300):
HTN1 LDHAL6CP RP11-749H20.3 AP002962.1 RP11-153M7.3 CYSLTR1 ANKRD10 CFAP69 DCLRE1C SPATA6L MIS18BP1 OLA1P3 LCLAT1 EIF4E GALR1 ASB3 ALG10B DYNAP RDH16 CRBN CCDC169 MMS22L KLF8 TPH2 ZC3H11D
TECRL CPN2 RP11-455G16.1 RP1-76C18.1 ASB4 PARP15 PTBP2 CTD-2554C21.2 OCLN DELEC1 TMEM212 REXO1L1P C4BPB ZNF562 EPPIN ACSM2A SFT2D2 ORC4 TEX35 SHOC1 ASTN2 RP11-108A14.2 PHIP AGO3 HELB
RP11-568K15.1 TMEM236 FASTKD1 ADH4 AL023806.1 WDPCP ZNF286A LINC02898 TRAPPC3L SLFN12L INTS6 AC008565.1 AKR1B15 NXNL2 TIGD1 RANBP17 GADL1 TCAF2 TOGARAM2 ATP10B POTEC KYNU TCF23 EYS MORC4
MCOLN3 CASP2 PDE6A SLX4IP SLC30A2 REDIC1 KLRD1 BAG4 FARSB ZNF644 RPAP2 EFCAB6 TLK1 LCOR RP1-223D17.1 SLC10A1 MIPOL1 EFCAB3 ZNF471 KIR3DX1 DHX36 THUMPD1 CA5B REL FCRL5
MYOM3 FRK BAZ2B ZNF451 ALPK1 ASCC1 TBCK PCDHA4 OPRM1 PCMTD1 ARHGAP15 FSIP2 TNRC6B TMEM182 ERVW-1 PRDM9 SLC22A25 RP11-432M8.2 HTN3 XAF1 STRN3 KIAA0586 ZNF292 CENPC MRPL42
CCDC122 KMT2C CBX5 ANKRD36C ZNF587 KCNE4 ETNK1 TMEM33 ADAT2 CASP14 CSNK1A1 RPS29P2 MTPAP CASP8AP2 OPHN1 RP11-268I9.1 FAM111B SLC35D4 SOX11 N4BP2L2 ZNF540 MYLK3 AGO1 SNX29P2 SHISAL2A
MAPK1IP1L FANCM POC1B ADGRD2 CCDC148 ZNF480 SLC5A1 LY9 SHPRH SULT1B1 PUS7L DPYSL2 SRSF6 CCDC125 RP11-124L9.2 SPTLC3 GLYATL1P1 TXLNGY ODF2L REV3L CNN3 RBBP6 RP11-408E5.6 RNF125 SEC14L6
HSD17B2 ZNF518A AMD1P4 GLB1L3 ATP9B RP5-1000K24.2 SREK1 CHD9 GSTO2 MPHOSPH9 ABCA6 SBNO1 ZNF638 FMO5 PPP1R12A CTCFL CTC-523E23.9 RP11-203I2.2 CLN5 TRA2A PKD1L2 HTRA4 ADAM3A SPDYE16 KCNMB1
FAM241A AC008072.1 AASS IKZF3 AL365202.1 NLRP12 TRPM7 GBP4 LYL1 PPP1CB RSPRY1 PAFAH1B2 BARD1 RO60 CARINH MIER1 SLC9A3P1 RP11-484L7.2 STAG3L3 ACOT11 PPIP5K2 KLHL28 NIBAN3 AWAT2 DNAJC16
RP11-33B1.1 BLOC1S6 ZNF780A RP11-485B17.10 F2RL3 FAM171B UBE2Q2P2 C9orf72 UGT1A1 ACSM2B MDM4 ZNF605 NPAP1 C4orf36 DYNC2H1 SHISA9 GSG1 GPR63 AC144530.1 ZNF774 FSD1L MLLT10 CCNT2P1 RASEF KCNK6
ZNF829 REST WNK3 NANOG IAH1 SH2D6 ZNF891 CNTNAP3B FAM76A RBM6 TUBB4BP5 TCF4 ZNF716 ACTR3BP6 SLC30A7 OR7D2 ARID1B MLH1 L2HGDH RP11-433C9.3 ADGRF1 CCDC66 WTAP FBXO15 INTU
UGT2A1 RP11-307A17.2 RP11-268P4.2 PSMA2 ANKRD36BP2 CRACR2A ARID2 GTF2IP7 RP11-5A11.1 FAM151B KLF12 GK5 CNOT9 RPL12P24 FYB2 ZNF121 CYSLTR2 CES1P2 UBE2W TBL1XR1 RP11-362F19.2 EFCAB5 LRRC74B PKHD1 PHC3
